Set: Hemi 3 syndrome
Species: Homo sapiens
Database: Enrichr library Rare Diseases AutoRIF Gene Lists
Set type: genes associated with a disease
Resource: https://amp.pharm.mssm.edu/geneshot/

Genes (9):
ACD AFP BAD FOXF1 GDNF MTOR PIK3CA RET VHL
